regulation of mRNA catabolic process
Homo sapiens, Harmonizome dataset GO Biological Process Annotations 2023

Any process that modulates the rate, frequency, or extent of a mRNA catabolic process, the chemical reactions and pathways resulting in the breakdown of RNA, ribonucleic acid, one of the two main type of nucleic acid, consisting of a long, unbranched macromolecule formed from ribonucleotides joined in 3',5'-phosphodiester linkage. (Gene Ontology, GO_0061013)

Link: http://amigo.geneontology.org/amigo/term/GO_0061013
Set type: biological process
Association: gene-biological process associations from curated gene annotations
Measurement: association by literature curation

Genes (47):
RC3H1, GTPBP1, PNPT1, CNOT7, CNOT8, PKP3, PUM2, MAGOHB, RBM24, TTC5, AKT1, ZC3H12A, PRKCD, ZC3H14, CASC3, YTHDF3, FXR2, PRR5L, KHSRP, UPF1, ZFP36L2, YTHDF1, ZFP36L1, MOV10, PUM1,
PRKCA, PCBP4, RBM8A, MAPKAPK2, APEX1, CAPRIN1, FMR1, ZC3HAV1, SERBP1, MAGOH, DHX36, DCP2, EIF4A3, CSDC2, FXR1, CNOT1, YTHDF2, ZFP36, VIM, PKP1, PCID2, CARHSP1
